# endocardial cushion to mesenchymal transition involved in heart valve formation (GO:0003199)

Organism: Mus musculus
Source: miEAA, GO Annotations indirect mature

microRNAs (1):
mmu-miR-451a
